Organism: Gallus gallus
Source: Gene Ontology annotations
Aspect: biological process
Evidence codes: IEA electronic annotation

Genes annotated directly (2):
- PHACTR1 (phosphatase and actin regulator 1): involved in, IEA
- ZNF365 (zinc finger protein 365): involved in, IEA

GO term: dendrite arborization
The process in which the anatomical structures of a dendritic tree are generated and organized into dendritic branches.
Identifier: GO:0140059
Parent terms: is a dendrite morphogenesis; is a neuron projection arborization
